Organism: Homo sapiens
Source: Gene Ontology annotations
Aspect: molecular function
Evidence codes: IBA biological aspect of ancestor; IDA direct assay; IEA electronic annotation

Genes annotated directly (6):
- RBP2: enables, IEA
- ADH4 (alcohol dehydrogenase 4 (class II), pi polypeptide): enables, IDA PMID:10407146
- RBP3: enables, IBA; IEA
- RBP4: enables, IDA PMID:571335; IBA; IEA
- ADH7 (alcohol dehydrogenase 7 (class IV), mu or sigma polypeptide): enables, IDA PMID:9228021
- LRAT: enables, IEA

Further genes annotated to more specific terms (3):
CYP27C1, CYP2W1, RBP1

GO term: retinol binding
Binding to retinol, vitamin A1, 2,6,6-trimethyl-1-(9'-hydroxy-3',7'-dimethylnona-1',3',5',7'-tetraenyl)cyclohex-1-ene, one of the three components that makes up vitamin A. Retinol is an intermediate in the vision cycle and it also plays a role in growth and differentiation.
Identifier: GO:0019841
Synonyms: vitamin A1 alcohol binding; vitamin A1 binding
Parent terms: is a retinoid binding; is a vitamin binding; is a alcohol binding
Child terms with annotated genes: all-trans-retinol binding (5)
